Set: GOBP_CHONDROCYTE_DEVELOPMENT_INVOLVED_IN_ENDOCHONDRAL_BONE_MORPHOGENESIS
Species: Mus musculus
Database: MSigDB 2026.2.Mm, GO biological process
Description: chondrocyte development involved in endochondral bone morphogenesis
Exact source: GO:0003433

Members (10):
Col27a1 Cst5 Ctdspl2 Ext1 Poc1a Rarg Serpinh1 Smpd3 Sox9 Tgfbr2
